Organism: Rattus norvegicus
Source: miEAA, GO Annotations indirect mature

microRNAs (1):
rno-miR-155-5p

microRNA set: brain renin-angiotensin system (GO:0002035)
